Organism: Homo sapiens
Source: Enrichr library DepMap CRISPR GeneDependency CellLines 2023
Set type: genes whose CRISPR knockout reduces the fitness of a cancer cell line
Resource: https://depmap.org/

Genes (617):
AARS2, ABI1, ACACA, ACAD9, ACD, ADAT3, AGAP2, AKT1, AMY2A, ANKRD11, ANKRD49, AP1G2, ARF6, ARHGEF7, ARID3A, ARMCX6, ARNT, ARTN, ASCC1, ASCC3, ASS1, ATF7IP, ATP13A1, ATP1B3, ATP5MC2,
ATP5ME, ATP5PF, ATPAF2, ATXN10, AURKAIP1, AVPR1A, BAP1, BAZ1B, BCDIN3D, BCS1L, BET1, BHLHA15, BLTP2, BMF, BOLA3, BRAP, BRAT1, BRD2, BRMS1, BTAF1, C18ORF21, C19orf25, C1D, C1QBP, C2orf68,
C9orf78, CARS2, CBFB, CBLL1, CCDC137, CCDC144A, CCNC, CCNE1, CD2BP2, CDCA3, CDK8, CEBPA, CEND1, CENPF, CENPX, CEP131, CEP55, CEP85, CERS2, CHCHD3, CHP1, CILP2, CIRSR, CITED2, CLCC1,
CLPB, CLPX, CMC1, CMIP, COA3, COA4, COA5, COA6, COA7, COASY, COG4, COG6, COG7, COQ2, COQ3, COQ5, COQ7, COX10, COX11, COX14, COX18, COX19, COX4I1, COX5B, COX6B1,
COX6C, COXFA4, CPAP, CPNE7, CRAMP1, CRYGD, CTDNEP1, CUEDC2, CUL2, CWC25, CWF19L1, CYB5B, CYC1, DARS2, DAZAP1, DCAF10, DCPS, DCTN1, DDN, DDX1, DDX19A, DDX28, DENND1C, DHX30, DLD,
DLST, DNAAF5, DNAJB12, DNAJB6, DNAJC13, DNAJC19, DNLZ, DOCK6, DPH1, DPH2, DPH5, DPY30, DUSP16, DYRK1A, EARS2, ECSIT, EED, EEFSEC, EFR3A, EGLN1, EHMT2, EIF3K, EIF3L, ELOF1, EMC4,
ENDOG, ENO1, ENSA, EP300, EPOP, ERAL1, ERCC4, ERCC6L, EXO1, EXOC4, FAF2, FAM185A, FAM229A, FAM50A, FARS2, FASN, FASTKD4, FASTKD5, FOXK1, FOXN3, FOXRED1, G6PD, GAB2, GADD45GIP1, GATA2,
GATA3, GATAD2A, GATC, GCM1, GCN1, GCSH, GDF1, GET4, GFM1, GFM2, GLRX5, GLUL, GMNN, GNG5, GOLGA8N, GOLGA8R, GON4L, GPAT4, GPI, GPS2, GPX1, GREB1L, GRHL1, GRSF1, GSR,
GTPBP10, GTPBP8, GTSE1, H1-4, H2AC21, HAPLN2, HCCS, HEATR3, HEMK2, HEXIM1, HIF1AN, HIGD2A, HK2, HMBS, HNRNPA1, HNRNPA1L2, HOXC4, HROB, HSD17B10, HSD17B12, HSF1, HSP90AB1, HSPA14, HUS1, IBA57,
ICE2, ICMT, IDH3A, IGFALS, IL9R, IMMT, INPP5K, INTS10, INTS14, INTS15, IQGAP1, ISCA1, ITGA2B, KATNA1, KATNB1, KDM8, KHSRP, KIF14, KIF18B, KMT2C, KMT2D, KNTC1, KPNA2, KRTAP17-1, LARS2,
LCN10, LEMD3, LENG8, LGALS9B, LIAS, LLPH, LRFN1, LYSMD1, MANF, MAP1LC3B, MAP3K11, MAPKAP1, MARCHF5, MARK2, MATN1, MBD3, MBTD1, MCMBP, MDH2, MDM2, MEAF6, MED19, MED24, METTL17, METTL23,
MEX3A, MICOS10, MICOS13, MIEF1, MIPEP, MMACHC, MPP3, MPV17L2, MRE11, MRM2, MRM3, MRPL1, MRPL12, MRPL14, MRPL15, MRPL16, MRPL17, MRPL18, MRPL19, MRPL2, MRPL20, MRPL23, MRPL24, MRPL28, MRPL3,
MRPL40, MRPL42, MRPL44, MRPL46, MRPL47, MRPL48, MRPL50, MRPL51, MRPL52, MRPL58, MRPL9, MRPS15, MRPS17, MRPS18B, MRPS18C, MRPS2, MRPS25, MRPS26, MRPS27, MRPS28, MRPS31, MRPS6, MRPS7, MRPS9, MT2A,
MTERF3, MTFMT, MTG1, MTMR6, MTO1, MTRF1L, MTRFR, MXRA7, MYBL2, MYO1A, MZT2B, NACA2, NARS2, NASP, NCDN, NCOA6, NDE1, NDUFA1, NDUFA10, NDUFA13, NDUFA2, NDUFA3, NDUFA5, NDUFA6, NDUFA8,
NDUFA9, NDUFAF3, NDUFAF4, NDUFAF5, NDUFAF6, NDUFAF7, NDUFB11, NDUFB2, NDUFB4, NDUFB5, NDUFB6, NDUFB8, NDUFC1, NDUFS1, NDUFS2, NDUFS3, NDUFS7, NDUFV1, NDUFV2, NGRN, NISCH, NOA1, NOSIP, NR2C2AP, NR6A1,
NSMCE1, NSRP1, NSUN4, NUBPL, NUDT17, NUP37, OLFML2A, OPA3, OR1E2, OR4D9, OR4K1, OR5A1, OR5AU1, OXSM, OXSR1, PALB2, PAN2, PAPOLA, PARN, PARS2, PAXIP1, PCNP, PCYT2, PDCD6, PDCD6IP,
PDCL, PDCL3, PDE12, PDSS1, PDSS2, PDZK1, PEBP1, PET117, PGLS, PHF12, PHF21B, PI4KB, PIGL, PIK3CB, PITRM1, PNKP, POLG, POLG2, POLR1G, PPA2, PPARG, PPIH, PPOX, PPP4R3A, PRAMEF18,
PRDX1, PRDX2, PRKRIP1, PRORP, PRRC2A, PRRC2C, PRUNE1, PSME1, PSTK, PTBP1, PTCD1, PTDSS1, PTOV1, PTP4A1, PUS1, QRSL1, RAB35, RAB6A, RAD51B, RANBP3, RARS2, RBFA, RBIS, RBM10, RBM15,
RBM33, RCC1L, RCOR1, RFWD3, RHOA, RIF1, RILP, RMDN3, RMND1, RNF168, RNF25, RNH1, RPRD1B, RPUSD4, RSPH9, RTKN, RTN4IP1, RXRA, SAFB, SALL4, SCNM1, SCO1, SCO2, SDHA, SDHAF2,
SDHB, SEMA4C, SEPHS2, SEPSECS, SETDB1, SH3GL1, SIGLEC11, SKIC2, SLC25A1, SLC25A26, SLC25A5, SLC25A51, SLC30A9, SLC31A1, SLC6A8, SLIRP, SLX9, SMARCC1, SMARCD1, SNRNP48, SOCS5, SP1, SP6, SPANXN3, SPATA31A7,
SPCS1, SPNS1, SPTSSA, SSBP1, SSBP3, SSX5, STAG2, STAMBP, STARD7, STEEP1, STK11, STOML2, STUB1, SUCLA2, SULT1A1, SUPT20H, SUZ12, SWSAP1, SZRD1, TACC3, TACO1, TADA1, TADA3, TAF13, TAF1D,
TAF5L, TAF6L, TAFAZZIN, TBL1XR1, TCFL5, TECR, TEDC1, TEFM, TEPSIN, TFAP2C, TFB1M, THOC6, TIMMDC1, TKT, TMEM11, TMEM242, TMEM41B, TMSB10, TNPO1, TOMM70, TOR1AIP2, TOR2A, TRERF1, TRIM28, TRIM46,
TRIM71, TRIP4, TRIT1, TRMT10C, TRMT6, TRMT61A, TRUB2, TSLIG3B, TSSK3, TTLL11, TUBB4B, TUBD1, TUBG2, TUFM, TWF1, TWNK, TXN2, TXNRD1, TYRO3, UBE2H, UBE2S, UBE2V1, UBR5, UNC45A, UNC50,
UQCC1, UQCC2, UQCC3, UQCR10, UQCR11, UQCRB, UQCRQ, UROS, USE1, UTP14A, VAPA, VKORC1L1, VOPP1, VPS16, VPS37C, VPS4B, VPS52, VPS53, VPS54, WAPL, WARS2, WDR26, WDR44, WDR48, WDR73,
WSB2, XAGE3, XRCC2, YBEY, YEATS2, YJEFN3, YME1L1, ZC3H10, ZFAT, ZNF143, ZNF217, ZNF236, ZNF862, ZNF91, ZNRD2, ZRANB2, ZSWIM7

Set: JAR
